SBK1 (SH3 domain binding kinase 1)
Homo sapiens, KEA3, STRING library

Content: functional partners from STRING

Associated proteins (280):
A1BG-AS1, ABRACL, ACVRL1, ADAM23, ADAM28, ADAMTS10, ADD1, ADD2, ADD3, ADGRG6, AGBL4, AKT1S1, ALG13, APOBR, ASB4, ATP1B2, ATP2A1, ATP2A2, ATXN10, BBS4, BCDIN3D, BEX1, BEX2, BRSK2, CA14,
CACNA1B, CACNA1D, CACNA1F, CACNA2D1, CACNA2D2, CACNB3, CACNG2, CADM2, CAMK1, CAMK1D, CAMK1G, CAMK4, CAMKV, CCNK, CD300A, CDH19, CDK3, CDKN2C, CEACAM1, CHST10, CLDN10, CLSTN1, CLSTN2, CMPK1, CNTN2,
COBLL1, CTIF, CYLC1, CYTIP, DCPS, DCUN1D3, DET1, DIXDC1, DMAC2, DMXL2, DNAI1, DNAJC3, DRC8, DUSP10, DUSP2, ELAVL4, ELF3, ETV3, FAIM2, FAM110C, FAT4, FBXO10, FCHSD1, FGB, FGFRL1,
FRMD5, FZD1, FZD2, FZD7, GDF10, GFAP, GGT7, GIPR, GNA12, GNPTG, GPC6, GPR146, GPR4, GPRASP3, GPRC5B, GRID1, GRM1, GRM5, GTPBP3, GUCY2D, HECA, HERPUD2, HIPK4, HSD17B12, HUS1,
ICMT, IER2, IER5, ING3, INO80E, INPP5A, INPP5B, INVS, IPO7, IRF2BPL, IRF6, IRGQ, IRX2, ITGA7, ITGA9, ITGB6, ITSN1, JARID2, JDP2, JHY, KCNK18, KCNQ2, KLF11, KLHL6, KLK1,
KPNB1, KRT1, KRT72, LMTK2, LMTK3, LRCH4, LRFN3, LRRN1, MAN2C1, MANBA, MAP3K7CL, MAPK10, MAPK8, MAPK9, MASTL, MBNL3, MC4R, MCF2, MCM5, MCM6, MCOLN2, MDFIC, MEX3B, MIF4GD, MRRF,
MTMR3, MYH4, MYLK4, MYO1F, MYO3A, MYOC, MYOM3, NDUFB4, NEGR1, NEK6, NEUROD4, NHLH1, NHLH2, NLRC3, NLRX1, NOD1, NR4A2, NRBP2, NRXN3, OCM, OCM2, PABPC1, PABPC3, PALD1, PAPOLG,
PAQR3, PCDH10, PDIA6, PDIK1L, PDLIM3, PDPK1, PDZD4, PHF21B, PIK3CG, PIP4K2B, PLCXD2, PLEC, PLP1, PNCK, PPEF1, PPEF2, PPM1G, PPP1CB, PPP2R5D, PPP3CC, PPP6C, PRKACG, PRRT4, PSKH1, PTPRK,
PTPRS, PTPRT, PYCARD, QPCTL, RALGDS, RALYL, RAP1GAP2, RASD1, RASD2, RASGRP1, RASGRP3, RASSF3, RASSF6, RBM28, RERE, RGL4, RGS1, RGS13, RGS7BP, RHOT1, RHOT2, RIOK3, RIPK2, RMC1, RPL34,
RPS6KB2, SBF1, SBK2, SBK3, SELENOW, SH2B1, SH2B3, SHOX2, SLA2, SLC75A1, SMARCAL1, SND1, SOX8, SPRED2, SPRN, SPRR1B, STK17B, STYK1, SULT1A2, SULT4A1, SYT4, TANC1, TEN1-CDK3, TFEC, TLCD3B,
TLCD4, TMEM132A, TMEM184B, TMEM201, TMF1, TNFRSF13B, TNFRSF4, TNPO1, TNPO2, TNR, TRDN, TRIP10, TSSK4, TSSK6, TTC9B, TUBB4A, TUBB4B, TUBB6, TUFM, TULP2, UNC13A, UNC5A, VPS35L, XDH, ZBTB25,
ZDHHC14, ZFAND4, ZFYVE28, ZNF142, ZNF443
